Curated Gene Ontology annotations of one organism
Evidence codes: ISS sequence or structural similarity

GTPase activity (molecular function, GO:0003924)
- L (RNA-directed RNA polymerase L): enables, ISS

host cell cytoplasm (cellular component, GO:0030430)
- L: located in, ISS

Organism: Hirame rhabdovirus Korea/CA 9703/1997
